# Noonan syndrome 11

Organism: Rattus norvegicus
Source: Rat Genome Database disease ontology annotations
Evidence codes: ISO sequence orthology

A Noonan syndrome characterized by clinical characteristics of Noonan syndrome, varying impairment of intellectual development, and cardiac hypertrophy that has material basis in heterozygous mutation in the MRAS gene on chromosome 3q22.3.

Genes annotated directly (1):
- Mras (muscle RAS oncogene homolog): ISO from OMIM; ISO from ClinVar PMID:25741868

Identifier: DOID:0112169
Synonyms: MRAS-RELATED CONDITION; NS11
Parent terms: is a autosomal dominant disease; is a Noonan syndrome
